# protein kinase C signaling

Organism: Xenopus tropicalis
Source: Gene Ontology annotations
Aspect: biological process
Evidence codes: ISS sequence or structural similarity

A series of reactions, mediated by the intracellular serine/threonine kinase protein kinase C, which occurs as a result of a single trigger reaction or compound.

Genes annotated directly (1):
- prkcb (protein kinase C beta): acts upstream of or within, ISS

Identifier: GO:0070528
Synonyms: PKC signal transduction; protein kinase C signal transduction
Parent terms: is a intracellular signal transduction
